# chromatin-protein adaptor activity

Organism: Canis lupus familiaris
Source: Gene Ontology annotations
Aspect: molecular function
Evidence codes: IBA biological aspect of ancestor; IEA electronic annotation

An adaptor activity that brings together a protein and a region of the chromatin, such as a nucleosome, to establish or maintain the chromatin localization of the protein, or the complex to which it belongs.

Genes annotated directly: enables, IEA (7):
H2AX LBR MDC1 TNRC18 TRIM28 UVSSA ZNF618

Genes annotated directly: enables, IBA; IEA (4):
- HELLS (helicase, lymphoid specific)
- HTATSF1 (HIV-1 Tat specific factor 1)
- RAD17 (RAD17 checkpoint clamp loader component)
- TOPBP1 (DNA topoisomerase II binding protein 1)

Genes annotated directly: enables, IBA (4):
- DNTTIP1 (deoxynucleotidyltransferase terminal interacting protein 1)
- MBD1 (methyl-CpG binding domain protein 1)
- MBD3 (methyl-CpG binding domain protein 3)
- MBD3L1 (methyl-CpG binding domain protein 3 like 1)

Further genes annotated to more specific terms (67):
ING3, ING5, ING1, BRPF3, PHF2, PHF19, PHF1, MSH6, MLLT6, RAG2, MPHOSPH8, MORC4, BRD2, CBX8, KMT2E, ZCWPW1, CBX4, PYGO1, MTF2, CHD1L, CHD8, CBX5, TRIM24, CHD5, JADE2,
CDYL, ING2, CBX1, MORC3, LOC119868446, NCAPD3, UHRF1, RNF169, BRD4, A0A8I3NWU9, BRD9, KDM4A, HLTF, TTLL12, ATAD2B, PWWP2A, UIMC1, HDGFL2, TAF7, ZMYND11, TONSL, PWP1, ZCWPW2, DNMT1, A0A8I3PI22,
YEATS2, THAP7, DNAJC2, BRDT, USP15, ZMYND8, TP53BP1, DPPA3, L3MBTL2, BRPF1, TAF3, SPIN1, CHD1, MBTD1, JARID2, CBX2, PHIP

Identifier: GO:0140463
Synonyms: chromatin adaptor; chromatin adaptor activity; chromatin receptor; chromatin-protein adaptor; protein-chromatin adaptor activity
Parent terms: is a protein-macromolecule adaptor activity
Child terms with annotated genes: histone reader activity (69)
